Relations of Homo sapiens LRRN2 in MSigDB transcription factor motif sets, through Pathway Commons

LRRN2 has its expression controlled by AR; HNF4A; LEF1; MAZ; NKX2-1; PAX4; PAX6; PTF1A; REPIN1; RORA; TAL1; TCF3; TFAP4.